Organism: Rattus norvegicus
Source: Rat Genome Database disease ontology annotations
Evidence codes: ISO sequence orthology; ISS sequence or structural similarity

Genes annotated directly (8):
- Alpl (alkaline phosphatase, biomineralization associated): ISO from ClinVar PMID:10679946
- Cant1 (calcium activated nucleotidase 1): ISO from ClinVar PMID:28492532
- Col9a2 (collagen type IX alpha 2 chain): ISO from ClinVar PMID:25741868
- Comp (cartilage oligomeric matrix protein): ISO from ClinVar PMID:11565064; ISS from MouseDO
- Fgfr1 (Fibroblast growth factor receptor 1): ISO from ClinVar PMID:25741868
- Matn3 (matrilin 3): ISO from ClinVar PMID:11479597
- Slc26a2 (solute carrier family 26 member 2): ISO from ClinVar PMID:10465113
- Yars2 (tyrosyl-tRNA synthetase 2): ISO from ClinVar PMID:25638461

Further genes annotated to more specific terms (4):
Col1a1, Col2a1, Col9a1, Col9a3

Disease: multiple epiphyseal dysplasia
An osteochondrodysplasia that has material basis in defective cartilage mineralization into bone which results in irregular ossification centers of the located in hip or located in knee. The disease has symptom fatigue, has symptom joint pain.
Identifier: DOID:12721
Synonyms: epiphyseal dysplasia; MED; polyepiphyseal dysplasia
Parent terms: is a osteochondrodysplasia
Child terms with annotated genes: multiple epiphyseal dysplasia 5 (1); multiple epiphyseal dysplasia 4 (1); multiple epiphyseal dysplasia 7 (1); multiple epiphyseal dysplasia 1 (2); multiple epiphyseal dysplasia due to collagen 9 anomaly (3); multiple epiphyseal dysplasia with myopia and deafness (1)
